Relations of Homo sapiens AIF1L in curated interaction databases, through Pathway Commons

AIF1L interacts with ABCE1 (BioGRID) [PMID 25659154]; ACTB (BioGRID) [PMID 34079125]; ACTN4 (BioGRID) [PMID 35271311]; ADK (BioGRID) [PMID 35831314]; AGRN (BioGRID) [PMID 29872149]; ANPEP (BioGRID) [PMID 34709727]; BAG3 (BioGRID) [PMID 23824909]; BAP1 (BioGRID) [PMID 35446349]; BCAR1 (BioGRID) [PMID 33001583]; BSG (BioGRID) [PMID 34709727]; CALD1 (BioGRID) [PMID 35271311]; CALM1 (BioGRID) [PMID 35271311]; CALM2 (BioGRID) [PMID 35271311]; CALM3 (BioGRID) [PMID 35271311]; CAPZB (BioGRID) [PMID 35271311]; CLEC4D (BioGRID) [PMID 34709727]; CLEC4E (BioGRID) [PMID 34709727]; CTBP1 (IntAct) [PMID 31041561]; CTSB (BioGRID) [PMID 34709727]; CTSS (BioGRID) [PMID 34709727]; CTTN (BioGRID) [PMID 35271311]; DPP4 (BioGRID) [PMID 34709727]; EEA1 (BioGRID) [PMID 35271311]; ELAVL1 (BioGRID) [PMID 19322201]; ESR1 (IntAct/BioGRID) [PMID 31527615].
AIF1L interacts with ESR2 (BioGRID) [PMID 29509190]; ETFA (BioGRID) [PMID 35831314]; FGFR2 (IntAct/BioGRID) [PMID 35384245]; FURIN (BioGRID) [PMID 34709727]; IFITM1 (BioGRID) [PMID 34709727]; IFITM3 (BioGRID) [PMID 34709727]; LHX3 (IntAct/BioGRID) [PMID 32296183]; LUZP4 (BioGRID) [PMID 25662211]; MYC (BioGRID) [PMID 35013218]; NRP1 (BioGRID) [PMID 34709727]; OVOL2 (BioGRID) [PMID 35896951]; PLK4 (BioGRID) [PMID 27872092]; PRKN (BioGRID) [PMID 35256949]; PROM1 (IntAct) [PMID 23084749]; RHOD (BioGRID) [PMID 31871319]; RIPK3 (IntAct) [PMID 14743216]; SPHK1 (IntAct) [PMID 25216046]; TAGLN (BioGRID) [PMID 35831314]; TES (BioGRID) [PMID 28378594]; TFRC (BioGRID) [PMID 34709727]; TMPRSS11B (BioGRID) [PMID 34709727]; TMPRSS2 (BioGRID) [PMID 34709727]; TMPRSS4 (BioGRID) [PMID 34709727]; TSEN15 (IntAct/BioGRID) [PMID 32296183]; ZRANB1 (BioGRID) [PMID 35944360].